Organism: Homo sapiens
Source: Enrichr library Orphanet Augmented 2021
Set type: genes associated with a disease
Resource: http://www.orphadata.org/

Genes (101):
NFAM1, SCIMP, PRAM1, CD53, SIGLEC14, GPR141, LAT2, NLRP12, MPEG1, PTPRC, MS4A14, CSF3R, LILRA5, TASL, NCKAP1L, MYO1F, APOBEC3A, RASGRP4, CD300A, DPEP2, TREM1, FPR2, NCF2, SIGLEC5, SIGLEC7,
MS4A6A, NCF4, SIGLEC10, DOCK8, RILPL2, C5AR1, FCAR, SIRPB1, BIN2, PTAFR, CD180, FCN1, FCER1G, LILRB2, VAV1, LRRC25, C5AR2, ITGAX, TYROBP, CEACAM4, CFP, LILRA2, NCF1, CSF2RA, EVI2B,
MNDA, CD300C, TLR8, MEFV, APOBR, CYTH4, CTSS, LAIR1, AOAH, MYO1G, CD33, SIRPB2, ADGRE2, FFAR2, IGSF6, FPR1, C16orf54, ITGAM, SLC11A1, NCF1B, LILRA1, NCF1C, SPI1, CD84, GAPT,
LILRB3, SNX20, CLEC12A, SIGLEC9, LILRB4, ARL11, CLEC4E, CD300LF, LILRA6, MCEMP1, ADGRE3, HK3, PILRA, FGR, TRAF3IP3, PLEK, LST1, FGD2, LILRB1, CLEC7A, CR1, HCK, SPN, CD300LB, CD300E,
FCGR2A

Gene list: Vibratory urticaria ORPHA:493342
